Set: Neoplasm Invasiveness
Species: Homo sapiens
Database: Harmonizome dataset CTD Gene-Disease Associations
Link: http://ctdbase.org/detail.go?type=disease&acc=MESH:D009361
Set type: disease
Association: gene-disease associations by manual literature curation
Measurement: association by literature curation

Genes (1719):
ITGA5 KDM1A ENO1 TIMP1 XRCC3 FTL CALR CALU CTSB CTSD CTSS EPOR TF ITGB1 CHRNA7 RELA IGF1 ZEB1 CHI3L1 SOD2 MAPK3 MAPK1 MIR217 ACO1 FTH1
TNF MT2A PLAU DMD GAB2 KRT7 RECK FOXP1 DEK MET KRT19 IREB2 PDCD4 EPO ACTB MMP9 MMP2 MMP3 MMP1 FGF16 PKM CD82 NCAM1 TKT MALAT1
ANXA1 ANXA2 SHBG ANGPTL4 HRAS TXN NRG1 CSTB RHOA TWIST1 SNAI2 SNAI1 TLN1 MIR200C MYLK SLC39A10 PTK2 S100A4 RPS6KA3 BSG EPS8 MYD88 CAT TGFB1 CTNNB1
HIF1A NME1 HGF ZEB2 EGFR ADAMTS1 CDH1 BCAR1 LDHB CFL1 SRC PLAUR PTEN EEF2 AMBP MIR200B SUMO1 CXCL12 TLR4 EGF CDKN2A ID4 ALOX5 RPSA HPSE
MT3 ALDOA CASP3 NFKBIA AKT1 CCND1 PTGS2 BCL2 TP53 CDKN1A NFKB1 MYC CASP9 BIRC5 BCL2L1 GSK3B MAPK8 VEGFA CASP8 BAX PARP1 IL6 JUN RB1 NOS2
CDKN1B CXCL8 STAT3 HMOX1 CYP1A1 IFNG NQO1 PPARG ICAM1 MAP2K1 NFE2L2 CDK4 FOS IL1B CCNE1 MAPK9 CCL2 CCNB1 MTOR MAPK14 DDIT3 VCAM1 CDK1 CYCS CSF2
PCNA RPS6KB1 GCLC MCL1 XIAP CREB1 NOS3 BAD APP PRKCD CASP7 ABCC1 EDN1 SP1 BIRC3 HSPA5 FAS BDNF SOD1 CEBPB ESR1 MAP2K2 CEBPA RAF1 VIM
FGF2 TIMP2 CYP1B1 CCND2 CDK2 CHUK CXCL1 PPARA AHR CXCL2 COL1A1 CYP1A2 IGF1R CCNA2 AIFM1 ABCB1 NCF1 CCN2 IKBKB MMP7 ABCC2 CAV1 FASLG CCND3 EIF4EBP1
NGF CDC25C EGR1 IL12B CD36 TNFSF10 IL10 ARNT IL1A GSTP1 E2F1 FOXO3 PMAIP1 CD14 NFKBIB MPO SREBF1 CDK6 PPARGC1A HSPA1B BAK1 FN1 TH SMAD3 STAT1
TERT CYP2E1 BID INS ELK1 BIRC2 GSR GADD45A MIR21 DNMT1 IGF2 AGT COL1A2 BRCA1 ABCG2 ATF3 ALB IL2 JUNB HSPB1 PCK1 MMP14 RXRA CYP3A4 ATF4
PIK3CA CCL5 CPT1A BCL2L11 CFLAR PRKCA GCLM HSF1 TXNRD1 SLC2A1 RPS6 HSPA8 FOXO1 EIF4E HSP90B1 TOP2A AREG RUNX2 SGK1 MMP13 TIMP3 RAD51 F3 ITGAV ACTA2
NR4A1 NOTCH1 INSR BUB1 SERPINE1 POU5F1 TFRC MCM7 SERPINB2 IRS1 MDM2 SQSTM1 SPP1 FASN CREBBP CASP2 VDR LHB IL18 NDRG1 PDGFB ATF2 SELE GSTA4 LDHA
GPX1 PGR CDC25A NR3C1 IL12A ERBB2 TRPV1 RAC1 ATM PDK1 PRKAA1 TNFRSF1A KLK3 CLDN4 STAR PLD1 BMP2 CDKN2B FGF7 HSPA1A LPL UGT1A1 TNFRSF10B DFFA H2AX
GDF15 ENPP2 PDGFRB HBEGF ALPL NPPA TNFSF11 BCL3 MAP2K3 OCLN CXCR4 CASP6 IL4 SIRT1 IL11 EP300 CDC20 HMGCR CYP19A1 RARA BBC3 LDLR CYBA TP53INP1 ID2
CYBB ADIPOQ ODC1 SERPINH1 DNMT3A CAMK2A FSHB MAP2K6 UCP2 ID1 ACSL1 MKI67 CCN1 CFTR FADD TNFAIP6 CYP2C9 G6PD ABCC3 CYP17A1 PPARD PTGS1 NFKB2 SOCS3 CCL20
EFNA1 SMAD2 AR KLF4 FGF1 GPER1 TFAM PLA2G4A PECAM1 MAP2K4 PLA2G2A FYN ABCA1 NR1H3 ITPR1 IGFBP1 MT1X MCM2 HSPE1 GPX4 TGFA PGK1 SCD DDIT4 FABP4
GSTA1 CNN1 MMP12 CXCL10 DST CX3CL1 ITGAM KRT8 CYP7A1 HSP90AA1 ITGB3 PDK4 GPX3 TJP1 GJA1 CCL3 ME1 ITGA6 GSTA2 JUND TYMS COL18A1 PIK3R1 LEP IGFBP3
PRKDC NCOR1 HSPD1 KDR GATA2 XBP1 GPAM TFF1 HES1 SLC1A2 GSTM1 HSPA4 STMN1 NDC80 DUSP1 MGP TNFRSF11B MAP3K1 GLI1 HSD11B2 APAF1 HAS2 XRCC1 AKT2 CAPN2
CRP ESR2 AURKA EIF2AK3 TMPO ABCC5 CDH2 MAP1LC3B E2F4 ABL1 GADD45B GDNF KEAP1 INHBA PTTG1 AKR1C3 IL17A BGLAP CEBPG ATF1 IER3 FLT1 CCNE2 RRM2 PHLDA2
CASP12 FOSB TXNIP GRN PON1 KLF10 SHC1 CENPA NCF2 SOD3 CASP1 REL PPP1R15A JAK1 H3-4 EDNRB CHEK2 PRDX2 FEN1 PIM1 PDGFA MIF PTX3 PNRC1 VLDLR
ZWINT ETS1 E2F2 WT1 CRYAB COL2A1 CGB3 HSPA9 DIABLO ALDH1A1 GATA4 ATP2A2 BNIP3 EXOSC2 TNFAIP3 LIF BECN1 HMGB2 PRKCE RRM1 HMGCS1 GSTM3 CXCL3 CDC6 TNFRSF1B
RELB GPT NOX4 ID3 CENPF TSC2 EFNB2 ANGPT1 JAK2 HK2 KLF5 STC2 DUSP6 SLC40A1 EIF2S1 CLDN2 ADAM17 POSTN CCL11 ZFP36 FOSL1 PTHLH ATF6 CPT1B DNMT3B
SULT1A1 SKP2 FOSL2 DUSP5 TSC22D1 PIK3CB F2R HMGB1 EZR DLGAP5 CP TK1 CASP4 CKS2 CD86 CCNB2 NR4A2 IL24 PML MGST1 CLU GFAP XRCC5 PDX1 ALAD
COL3A1 INSIG1 CDC42 ERN1 CSF1 SLC2A4 POLE2 AGR2 SLC2A2 PSAT1 LTF MAT2A BIK MAP3K5 MAOA FZD2 KLF6 MT1A TTK MCM5 BOK HNRNPH1 EIF4G1 CDC27 MYOG
NEK2 FANCD2 TNFRSF10A ANXA3 PLK1 CCNG2 AKR1B1 SERPINB5 CCNA1 SLC27A2 RACGAP1 GSTM2 LHCGR NRF1 ARG1 HSPH1 LCN2 CHEK1 GSTT1 AGER FOXM1 KIF23 GLUL TARS1 HDAC1
HNF4A CHAT BMP7 EIF5 PON2 CCN5 BTG1 STS ERRFI1 SELENOP GPX2 TNFRSF21 GRB10 TCF4 CD44 ADM PDGFRA TLR1 HSPB8 TLR3 IFRD1 FBXO32 WEE1 NR1I2 NOLC1
PAICS AOPEP PRKD1 UBE2C NAMPT MSMO1 CYP11A1 ACACA MCM6 KYNU MYH10 CCNG1 RAD50 PLCB1 DIO2 GSS SLC7A11 F11R ASNS SPHK1 SOX9 HSP90AB1 TOP1 SULF1 DAXX
PIK3CG NR1I3 HSD17B2 AURKB RHOB XDH IGFBP4 AHRR BACE1 ATR PRLR SLC2A3 FBXO30 LRRFIP1 EIF4B GPNMB PLPP3 PLG TAGLN ACOX1 PTPN11 CA9 F2 BCL2A1 DKK1
PTK2B HMGCS2 AQP3 PRF1 CGA IRS2 GATA3 NFIL3 CLDN1 HOMER1 EEF1A1 NCOA2 NUSAP1 MUC1 MYBL2 ITGA3 E2F3 CLDN7 EGR2 SLC3A2 CENPE RBL1 NPM1 LOX CDKN2C
CCL4 COMT MMP10 KLHL24 SLC7A5 GAP43 RPS6KA5 TLR6 ATP5F1B FST RET PTGES NMI AKR1B10 ATP2B1 DMBT1 KAT2B TOP2B TPI1 OLR1 LAMC2 KRAS TGFBR2 MAPT CDKN3
MGMT MAFF ENDOG TP73 PPM1D PDE4D TGFB3 CKM SLC9A1 SLC2A5 RGS2 IGFBP2 PLK2 CD40LG TRAF6 CYP24A1 S100A8 PRKCB MIR34A KPNA2 DHRS3 SFPQ ELOVL6 THBS1 SMC4
RAB31 GAPDH ERCC1 G0S2 VEGFB MAD2L1 KRT18 CDH11 TNFAIP8 PSMC2 IFITM1 MSH6 SERPINB1 APOE BTF3 XPO1 IFI6 APOB CITED2 BACH1 TNFAIP2 ESRRA ATG5 RICTOR EIF2A
ALDH2 MKNK1 NFATC1 CYP2D6 ACADM MT1G GRB2 BCL6 DDX10 PRKCZ BNIP3L PCK2 PROCR SPAG5 PDZK1 IRAK1 IER2 SRM CDKN1C ABCB11 ABCC4 TANK HSPA6 DNAJB1 NOX1
SMAD1 SHH UGT1A9 ANLN PGF AFP STC1 SLC16A1 CDC7 FAM107B ERBB3 PTCH1 CPE CUL5 NR4A3 HSPA2 TGFB2 CTH CDK5R1 KDM3A CKS1B MAPKAPK2 LCK INSIG2 NR1H4
COL4A1 KIT TRIB2 BCR NUAK1 SQLE DHFR ADORA1 ITGA2 TPX2 SLC25A20 NFE2L1 SEMA3C DAPK1 PER2 JAG1 SNCA IGFBP5 PCF11 S100A9 GMNN G6PC1 NUCLEOLIN CDC34 MAPK11
TNS3 CDKN2D ARRDC3 GSTA3 POR DNAJB4 HNRNPU MAPK13 SP3 LGALS8 EIF4G2 DDX17 FABP6 TRIB3 LYN RPL6 CSF1R IKBKG RAP1A GPRC5A DNAJA1 FABP5 MED28 CEBPD ADIPOR2
DAB2 TRIB1 GCNT2 MKNK2 GSK3A OGA ERBB4 CYP7B1 PHB1 SLC11A2 OGG1 CD40 SLC22A5 UNG SNRPD1 FXN SGO2 TM4SF1 IFITM3 MBNL2 GM2A WNT5A FBXL7 GHR CDC25B
MUC5AC APOA1 ENC1 VCL IL5 DUSP4 OPTN STAT5B RFC5 DKC1 EPAS1 CACNA1C CCL1 PPP3CA FRMD6 NCOA1 EPHX1 RAC2 RAD23B NRIP1 PER1 GLS RBL2 ANXA5 HMBS
PXN DIO3 PAK1 TBK1 GALNT3 HAT1 TGM2 ACHE CTSK PRDX1 VHL EGLN1 B2M DNAJB9 LRIG1 PTER RGS4 CCNF TPD52L1 PTPN6 SOX2 LAMA3 VWF NEDD9 LITAF
TCIM CAMK2G PLPP2 CARD10 SRXN1 FAM13A GGT1 MYL9 PPIF DYNLL1 RACK1 EREG KIF15 ESPL1 GINS2 NOS1 FBP1 UGCG KIF2C CTSH IGFBP7 KRT1 MITF POLD1 TYR
ARL4C AMD1 H2BC5 PCLAF CXXC5 PFKFB3 MBP ACKR3 TCF19 TRAF2 CAPG NCOR2 NTRK1 UHRF1 SLC1A1 GCH1 TINF2 CTNND1 PRKCQ AQP1 IFNB1 CAMK2D PDIA3 PGD FKBP5
MIR143 LIN7C KRT6A TAT VEGFC C1S CD9 STK24 SPRR2A CYP2B6 NR5A1 EEF1G ACAN CAMP TRAF3 SIRT2 MACF1 GJA4 STIL MYOF TPM3 PLCG1 ALDOC TPM1 ROCK1
SFRP2 MT1E NUF2 TFDP1 FBXO5 ACTG2 AKAP9 ELOVL5 ABCG1 SLC20A1 HNRNPAB KNTC1 EDN2 S100A1 XAF1 IRF3 MYH11 LSM6 TLE2 SERTAD4 BAG1 PSRC1 TRPC6 IL1R1 ARHGAP18
DLK1 SOCS2 IL1R2 PLTP ABCD3 OSMR LDLRAD3 GADD45G CALM1 TGFBR1 ASCC3 SART1 TNFSF9 FUBP1 NAV2 SLC26A2 FGFR3 GJB1 SLC6A6 MCM4 PMP22 EEF1A2 NOP56 RABGAP1L CSE1L
MTHFD1L SACS TLR7 TRRAP ZKSCAN1 BAG3 MT1M CD38 VRK1 QKI CCDC88A PNP S100G PPP2CA TRIP13 ALDH3A1 H4C3 CDH5 HSD11B1 ENO2 FAM110B HMOX2 MAPK10 PNPLA2 PLAT
BUB1B PPAT PLPP1 GRIN1 ACACB PLOD2 GPD2 FGF9 XPA ARHGDIA RASD1 HDAC3 PAPPA RPL27A TCF7L2 ARF1 HSDL2 KIF20A LRR1 MAP3K8 RRAD MCM10 CYP2A6 CYP26A1 FUT8
FSCN1 PSMC6 TMT1A GDF10 VASP ACLY EPHX2 TAF9 NPEPPS SP4 TLE3 ITGB4 CDCA3 UPP1 IFIT3 ECI1 LEF1 MXI1 AGO2 RPS3A ST3GAL1 APEX1 EGR3 SDC2 EZH2
VCAN FCHO2 ALOX12 CKB PRKAR2B CCN3 FZD7 DLG1 CSNK1D SOX18 CASP10 KAT6B SDHA BHLHE40 CCR2 RORA MEF2C FABP1 HELLS TLR2 TGIF1 HLA-B MT1H TIMELESS IRAK2
ELAVL1 APLP2 TSC22D3 APOA4 IFT88 DIAPH3 RHBDF1 TNFSF14 BOP1 PLEKHA5 WIPF1 RND3 BRAF CAPN1 HPRT1 SERINC3 DDB2 HIGD1A IFNA1 BCL10 NAT1 TRIM15 NREP SLC29A1 ATP5F1A
ASPM ARG2 LAMB1 PBLD WDR4 PKD2 PDCD2 PIK3R2 NFE2 BORA CIT ROBO1 COL4A6 SMOC1 NRP1 GPAT3 RAMP2 IL2RB HPGD KPNB1 ZNF148 CNBP GABPA ADAMTS4 STK17A
CDK9 SASH1 AIMP1 TP63 PBK PTPN1 SESN1 SLC12A2 PSMD12 H2AZ1 CEP55 FOXQ1 BLM NEFM CHAC1 ACTG1 SLC1A3 TAC1 IL1RN PHLDA1 PLCD1 ZMIZ1 CRIM1 HDAC2 IVL
CCT2 GFRA1 TPT1 PTGDS PSEN1 SDC4 TNFRSF12A FKBPL ARTN EPB41L1 ELAC2 OSBPL5 STIP1 ITGB2 MB ROCK2 CDCA5 TMSB4X RFC4 IHH MAFK VCP OXTR ADCY9 USP9X
UBE3A IRX3 MYO10 RNF4 CD163 TENT5C LMNB1 SLC19A1 ASS1 TIPARP H3-3B CALD1 GNAQ RPS6KA1 ANGPT2 GREB1 SMC2 SULT1E1 ARC TICAM2 LRP4 NSD3 TAF5 POLR1B PROM2
TUBB4B NFE2L3 HEY2 MELK MDK NTF3 UGDH SULT2A1 MME LAMB3 NCAPH PLK4 P4HA1 PIMREG NFATC4 BAG2 HLA-C NUP88 SPINT2 KDM5B MATR3 PDLIM5 FUCA1 FGD4 MYO5B
HAMP ACAA2 CBS NADK2 PRSS8 GABPB2 NLRP12 NR2F1 MYO1B IRF1 RFC2 IL13RA2 KIF4A MAP2K7 H2BC9 CACNA1H SRF TFF2 AHCY CLDN3 PIK3CD TRADD LMCD1 PPP1R1B PRNP
SPARC BTG2 EDNRA THBD PSMB8 PRIM1 PAWR CLK1 TPP2 NUCKS1 NCOA7 EPHA1 DNAJC12 MMP11 MAPK7 PNPT1 PHF19 SESN2 NCOA3 ERCC2 SULF2 KRT5 FABP2 NUCB2 C3
PHGDH GSTO1 MCM3 DAG1 ANTXR1 PNN GALM TRAF5 TACC1 PAX8 GNL3 MYBL1 RHOBTB1 ATG7 SCARB1 CDT1 CIDEA PPARGC1B S100B VDAC1 USP32 RPS25 MYF5 HOXB9 EFNA4
MRPL33 SCNN1A UCHL1 KITLG PAK2 PSME4 MT-CO1 HHIP TMEM158 TGM1 CENPU ITGB3BP SERPINF1 SLC39A8 RBMS1 ASAH1 ACE DCN BRCA2 STAT6 COL5A1 INHBB OIP5 FZD5 FOXP3
PPP1R3B MYL2 TPMT LBH ATXN3 GSPT1 MAP1LC3A ZYX CXCL9 FABP3 FBXL5 HSPB2 RBKS FAM110C GOLIM4 RPGR H2BC14 BTK MFGE8 NOL3 PENK ACO2 ACTR3 TYRP1 SON
SPC24 TNFRSF11A PSPH EDARADD H1-2 MXD1 RFC3 NR2F2 SERPINE2 TFPI S1PR1 ABCA3 MIR146A RAB1A DOP1B TXN2 ECE1 SLPI HNRNPA2B1 LTB COX6A2 GLB1 MAPK12 LIMA1 TRIM16
SYNJ2 PPM1B TNC LRP1 HK1 SREBF2 LIFR RNASEH2A SIAH2 EFHD1 NANOG GULP1 PLCE1 MANF LMO7 RHOQ SLCO3A1 SRSF3 AKT1S1 MYH2 MCM8 LIG1 KCNMA1 WDR36 FAM43A
FADS2 SDK1 ASPHD1 VBP1 XRCC6 HNRNPA3 YWHAE RGCC UBE2L6 KRT10 DGAT1 SVIL GPD1 NABP1 KNSTRN TTN NPPB HPCAL1 LTBP1 IL17RB TACSTD2 NCAPD2 GBP1 TSHB PPP1R3C
EGLN3 IDH2 ECT2 NUP98 PIK3C2G CDK13 GINS3 AK5 FGFR1OP2 CNKSR3 PDE8A SHB PDZD2 STRIP2 ELMO1 ABTB3 DEPDC7 MTF2 CREM GAD1 LRP8 CBX5 GART ATAD2 ARNT2
HDAC4 SKAP2 CACYBP SGO1 FBLN2 CCPG1 PRKCH CISH ETS2 CIRBP IL2RA HBB ALCAM PLIN2 PSMB6 SERPINB9 RASA1 LGMN SDS RPL7 IFI44 HDAC5 TFAP2A NR2F6 CA12
TGFBR3 CAPRIN1 HNRNPDL BAZ1A AQP4 NDRG2 SLC1A5 AMMECR1 NTN4 NEIL1 S100A14 MASTL CCDC86 RCL1 TRIP12 CAPN15 MIR210 CYP4B1 SDC1 NOTCH3 FANCI PLD2 DSC2 GNA13 AGRN
DHRS2 CYP2F1 ST3GAL5 PTGR1 TAP1 MTHFD2 MGST3 PROM1 CYP2C8 PRDX6 LGALS1 WNT10A CBX1 EEA1 GNA11 SLC27A4 COPB2 DEPDC1 PLEK2 DUSP9 YPEL2 DLGAP4 CDCP1 RALGAPA1 RIPK1
GCHFR CTF1 SPSB1 SLC25A5 STK39 FDPS RAD51AP1 ALOX5AP H2BC21 SLC5A12 PSMC3 SSH1 RDH14 ACOT1 ZCCHC14 CTBP1 PLCB3 GOT1 MIR122 IGSF6 ULK1 SCAF11 NRXN3 HIPK1 DYRK1A
CREB3L3 TNPO1 PRRC2C RETN MYCN HEXB ADA LTA SELL STOM CAV2 ANKRD37 FGF10 PIK3R3 ETV5 KCNJ2 BCAR3 LIPG GLRX BTC PDSS1 GAS2L3 PLLP SMYD3 SP100
MYL6 CEP57 H2BC12 CCT8 PKMYT1 ASF1A PTPRA RERG DVL1 NAIP COX5B RRAS2 FGFR1 APLN RBPMS UBC CBR3 HDC MYB
